Organism: Homo sapiens
Source: Harmonizome dataset GWASdb SNP-Phenotype Associations
Set type: phenotype
Association: gene-phenotype associations by manual GWAS curation
Measurement: genetic association by data aggregation from genome-wide association and other genetic association studies

Genes (42):
EPHA5, XKR4, PITPNA, FGD4, LIMK2, TRIO, CLEC12B, STK32B, STAT6, CACNB2, PPP3CA, SETBP1, GLIS3, PALLD, PTPRT, SGCG, SPIDR, ERBB4, SLCO1B1, MISP, PRKN, EPHA6, METTL4, PARVG, BSX,
ADISSP, SCNN1A, LOC100505718, ELP3, WDR64, CHURC1, ABCC9, LRRC4C, TRIM58, GLIS1, HYDIN, PCNT, RANBP9, LRRTM1, PDE1A, WDFY2, KDM4C

Gene list: peripheral neuropathy
A neuropathy that is located_in nerves of the peripheral nervous system. (Human Disease Ontology, DOID_0060053)
Link: http://jjwanglab.org/gwasdb/gwasdb2/gwasdb2/go_trait/HP:0009830
